Organism: Gallus gallus
Source: Gene Ontology annotations
Aspect: molecular function
Evidence codes: IEA electronic annotation

Genes annotated directly (1):
- SLC7A6 (solute carrier family 7 member 6): enables, IEA

GO term: L-lysine:L-arginine antiporter activity
Enables the transfer of a solute or solutes from one side of a membrane to the other according to the reaction: L-lysine(out) + L-arginine(in) = L-lysine(in) + L-arginine(out).
Identifier: GO:0106439
Parent terms: is a L-lysine transmembrane transporter activity; is a antiporter activity; is a L-arginine transmembrane transporter activity
